Organism: Homo sapiens
Source: Enrichr library Jensen DISEASES
Set type: genes associated with a disease
Resource: http://diseases.jensenlab.org/

Genes (9):
MYH14, ODF1, GZMH, SRI, NOM1, REEP2, UBE3C, MYH7B, RNF32

Gene set: Charcot-Marie-Tooth disease type 4
